Organism: Homo sapiens
Source: Enrichr library Rummagene kinases
Set type: gene sets mined from supplementary tables of open-access papers
Resource: https://rummagene.com/

Genes (19):
- RCOR1 (REST corepressor 1)
- FANK1 (fibronectin type III and ankyrin repeat domains 1)
- CASZ1 (castor zinc finger 1)
- CMSS1 (cms1 ribosomal small subunit homolog)
- NRK (Nik related kinase)
- PCDHA2 (protocadherin alpha 2)
- CACNA2D3 (calcium voltage-gated channel auxiliary subunit alpha2delta 3)
- LRCH3 (leucine rich repeats and calponin homology domain containing 3)
- SUPT3H (SPT3 homolog, SAGA and STAGA complex component)
- RUNX2 (RUNX family transcription factor 2)
- SLC20A1 (solute carrier family 20 member 1)
- ANK2 (ankyrin 2)
- CACNA1E (calcium voltage-gated channel subunit alpha1 E)
- SRGAP1 (SLIT-ROBO Rho GTPase activating protein 1)
- RSL24D1 (ribosomal L24 domain containing 1)
- CHD5 (chromodomain helicase DNA binding protein 5)
- SRBD1 (S1 RNA binding domain 1)
- PIK3C3 (phosphatidylinositol 3-kinase catalytic subunit type 3)
- ESRRG (estrogen related receptor gamma)

Gene list: PMC7299312-pgen.1008601.s017.xlsx-Normal DM DE association-Unnamed 11 DMPK
Study: PMC7299312
